Gene list: PFEIFFER
Species: Homo sapiens
Database: Harmonizome dataset CCLE Cell Line Gene CNV Profiles
Description: disease: diffuse large cell non-Hodgkins lymphoma (B lymphocyte primary) (Cell Line Ontology, CLO_0008423)
Set type: cell line
Association: gene-cell line associations by copy number variation of gene across cell lines
Measurement: copy number variation by microarray

High copy number (243):
RPIA, VPS54, SPATA31J1, WDPCP, LOC339803, MDH1, PEX13, DEMA1, MIR4432, SANBR, TTC28, ANKRD36BP2, MIR4436A, UGP2, REL, REL-DT, PUS10, EHBP1, OTX1, LOC100132215, TMEM17, XPO1, SNORA70B, FAM133DP, GGT8P,
USP34, AHSA2P, ACTR3BP2, FIMP1, ALDOA, TLCD3B, HIRIP3, DOC2A, INO80E, TAOK2, TMEM219, COMMD1, MIR5192, B3GNT2, MAPK3, GDPD3, YPEL3, TBX6, PPP4C, PAPOLG, ZG16, KIF22, MAZ, PRRT2, CDIPTOSP,
MVP, CDIPT, PAGR1, SEZ6L2, ASPHD1, KCTD13, SPRYD3, BCL11A, PELI1, MSH3, DBIL5P2, LOC654342, FAM161A, CCT4, GGT3P, CDYL2, SLC7A5P1, SPN, QPRT, LOC388242, LOC613038, SLX1A-SULT1A3, SLX1B-SULT1A4, SLX1B, SLX1A,
BOLA2B, LOC606724, SULT1A3, SULT1A4, BOLA2, C16orf54, SMG1P2, LOC613037, CORO1A, LOC730183, ZKSCAN2, SMG1P5, FBRS, SNORA30, SRCAP, LCMT1-AS2, AQP8, LOC554206, LCMT1, CD2BP2, CHP2, ERN2, PLK1, DCTN5, UBFD1,
NDUFAB1, PALB2, NPIPB3, LOC100190986, SMG1P3, SLC7A5P2, ZNF785, ZNF764, ZNF689, ZNF688, EARS2, GGA2, ARHGAP17, USP31, HS3ST2, CACNG3, SCNN1B, RBBP6, COG7, GTF3C1, IL21R-AS1, IL4R, MIR193B, MIR365A, TNRC6A,
SLC5A11, TBC1D10B, SEPHS2, DCTPP1, SCNN1G, MIR4718, IL21R, MRTFB, FLJ21408, ERCC4, ZNF747, ZNF768, PARN, MYL11, ZNF771, SEPTIN1, LYRM1, KDM8, NSMCE1, GSG1L, SHISA9, PRR14, LDAF1, ZP2, MIR4518,
CRYM, ABCA15P, ANKS4B, ITGAL, BFAR, HS3ST4, PLA2G10, THUMPD1, ZNF48, RSL1D1, GSPT1, DNAH3, CTNND2, TNFRSF17, XYLT1, CPPED1, IGSF6, METTL9, DCUN1D3, C16orf82, PRKCB, LOC81691, XPO6, IL27, CLN3,
APOBR, NUPR1, SGF29, SULT1A2, GP2, UMOD, CDR2, MTMR3, PDILT, ERI2, ACSM3, SNX29P1, PDZD9, UQCRC2, SBK1, RRN3P2, MIR4517, NFATC2IP, MOSMO, VWA3A, EEF2K, SULT1A1, NTAN1, TUFM, MIR4721,
CD19, RABEP2, ACSM1, LAT, SPNS1, GPR139, RRN3, KATNIP, ATXN2L, ACSM5, OTOA, ARL6IP1, RPS15A, ACSM2A, ABCC6P2, MIR3180-4, RRN3P1, ACSM2B, SNX29, HBS1L, SMG1, GDE1, TMC7, COQ7, TMC5,
NPIPA1, CLEC19A, KNOP1, LOC100289092, ATP2A1, SH2B1, CCP110, ITPRIPL2, DOCK10, POLR3E, SYT17, VPS35L, MIR484, ABCC1, GPRC5B, NOMO1, MARF1, NDE1

Low copy number (311):
GSAP, TMEM132D, ZAN, FZD10, FZD10-AS1, MIR4697, IGSF9B, LOC100190940, MICU3, TMCC3, PTPRA, LINC00943, LOC100128554, MIR3612, IRF2, LOC440117, LINC00944, LINC00939, SLC15A4, LINC00507, ERBB2, LINC02393, SERINC5, TEC, XPR1,
ANO3, BRI3BP, SLC25A26, WNK1, USP25, PDGFD, GLT1D1, TMTC1, NAV2, LOC401134, XKR9, DPH1, OVCA2, MIR212, MIR132, OR1G1, OR1A2, CLUH, HIC1, OR1D2, OR1A1, OR3A1, OR3A2, MDFI, SRR,
TSR1, SNORD91A, SNORD91B, MNT, MIR1253, PAFAH1B1, OR1E2, OR1D4, OR1E1, OR3A3, SPATA22, ASPA, SERPINF2, TRPV3, RPA1, WDR81, MIR22, MIR22HG, TLCD2, METTL16, P2RX5-TAX1BP3, EMC6, TAX1BP3, P2RX5, BHLHA9,
TRARG1, CHRNA6, THAP1, MIR4469, ATP2A3, MGAT4C, P2RX1, MYBBP1A, GGT6, SPNS2, CAMKK1, RTN4RL1, HASPIN, OR3A4P, SHPK, POTEA, MYO1C, PITPNA-AS1, INPP5K, SCARF1, PRPF8, RILP, OR1D5, RNF170, PLD6,
COPS3, DKK4, VDAC3, SERPINF1, KAT6A, PLPP5, SMYD4, FNTA, SMIM19, HGSNAT, HOOK3, CRK, SLC43A2, STAR, LSM1, BAG4, EIF4EBP1, ASH2L, SGSM2, LETM2, FLCN, NCBP3, CHRNB3, POLB, PIMREG,
CTNS, VMO1, AIPL1, PLD2, MINK1, GLTPD2, C17orf107, PSMB6, CHRNE, TM2D2, HTRA4, TM4SF5, ENO3, PFN1, INCA1, SLC25A11, GP1BA, CAMTA2, RNF167, SPAG7, SLC52A1, KIF1C, ZNF287, ZNF624, POMK,
MRM3, AP3M2, ADRB3, DDHD2, MIR1288, UBB, CENPV, ADAM32, ZNF594, USP6, ZNF232, SMG6, SLC20A2, MPRIP, YWHAE, MGC12916, CDRT15, RPAIN, C1QBP, LOC728392, MIS12, DERL2, RABEP1, MED11, ZMYND15,
CXCL16, ARRB2, PLEKHA2, PIGL, TLCD3A, MIR486-1, GEMIN4, DBIL5P, PLAT, NKX6-3, GOT1L1, SNORD49A, SNORD49B, SNORD65, TRPV2, GLOD4, ZNF703, SNHG29, LOC728024, LOC100130964, C17orf100, ALOX15P1, MIR4520-2, MIR4520-1, MEIS3P1,
GINS4, NSD3, SLC13A5, CYB5D2, LIAT1, PSG5, SMTNL2, LINC03042, RFLNB, TACC1, EVPLL, PELP1, PLPBP, ERLIN2, PITPNM3, RAB11FIP1, BRF2, LRRC75A, ZSWIM7, KIAA0753, TXNDC17, MED31, TBC1D26, ADORA2B, CDRT15P2,
TBC1D28, UBE2G1, GOLGA7, ANKFY1, NT5M, WSCD1, MIR4731, NUP88, ADGRA2, SLC25A35, RANGRF, ARHGEF15, TTC19, NCOR1, RPL26, RNF222, PITPNA, LOC100128288, KRABD2, CCDC144A, HMGB2, SAP30, SCRG1, ZZEF1, SPDYE4,
CCDC42, XAF1, CDRT15P1, SCIMP, COX10, MAPK7, MFAP4, MIR1180, B9D1, RNF112, ZFP3, CDRT7, NLRP1, EPN2-IT1, TIMM22, EPN2-AS1, HS3ST3B1, FOXO3B, IKBKB, ZNF286B, ELAC2, MFSD6L, FBXO39, CDRT4, NDEL1,
DOC2B, VAMP2, BORCS6, MIR4521, IDO1, COX10-DT, MIR497HG, SLC16A13, CLEC10A, BACC1, SLC16A11, BCL6B, LOC100506713, ALOX12, MIR195, RNASEK-C17orf49, RNASEK, MIR497, LOC100130950, ASGR2, TMEM107, TRPV1, CNTROB, ADAM29, ALOX12P2,
TRIM16L, PLSCR3, ACADVL, MIR324, GABARAP, CTDNEP1, DVL2, SLC2A4, CLDN7, ELP5, PHF23
